Organism: Homo sapiens
Source: Harmonizome dataset DISEASES Text-mining Gene-Disease Association Evidence Scores
Set type: disease
Association: gene-disease associations from automated text-mining of biomedical literature
Measurement: association by text-mining

Genes (103):
- B2M (beta-2-microglobulin)
- CST7 (cystatin F)
- TTR (transthyretin)
- EGOT (eosinophil granule ontogeny transcript)
- PALM3 (paralemmin 3)
- PSMD9 (proteasome 26S subunit, non-ATPase 9)
- PMP22 (peripheral myelin protein 22)
- NOTCH1 (notch receptor 1)
- EDC4 (enhancer of mRNA decapping 4)
- RIMBP2 (RIMS binding protein 2)
- PRUNE1 (prune exopolyphosphatase 1)
- KIN (Kin17 DNA and RNA binding protein)
- APCS (amyloid P component, serum)
- CDC42EP5 (CDC42 effector protein 5)
- SH3TC2 (SH3 domain and tetratricopeptide repeats 2)
- PKIA (cAMP-dependent protein kinase inhibitor alpha)
- CNTN3 (contactin 3)
- PCSK7 (proprotein convertase subtilisin/kexin type 7)
- SKAP2 (src kinase associated phosphoprotein 2)
- YIPF4 (Yip1 domain family member 4)
- CCN2 (cellular communication network factor 2)
- IDS (iduronate 2-sulfatase)
- AJAP1 (adherens junctions associated protein 1)
- SRMS (src-related kinase lacking C-terminal regulatory tyrosine and N-terminal myristylation sites)
- IGF1 (insulin like growth factor 1)
- DNAJB9 (DnaJ heat shock protein family (Hsp40) member B9)
- PRSS21 (serine protease 21)
- CLIC2 (CLIC family member 2)
- CAMP (cathelicidin antimicrobial peptide)
- LMNA (lamin A/C)
- GSN (gelsolin)
- IDUA (alpha-L-iduronidase)
- LAX1 (lymphocyte transmembrane adaptor 1)
- CTSA (cathepsin A)
- HNRNPH1 (heterogeneous nuclear ribonucleoprotein H1)
- PMF1 (polyamine modulated factor 1)
- ARSB (arylsulfatase B)
- SIK1 (salt inducible kinase 1)
- PTH (parathyroid hormone)
- IK (IK cytokine)
- KNL1 (kinetochore scaffold 1)
- FGF7 (fibroblast growth factor 7)
- LYZ (lysozyme)
- SAA4 (serum amyloid A4, constitutive)
- MPZ (myelin protein zero)
- PPT1 (palmitoyl-protein thioesterase 1)
- TTC34 (tetratricopeptide repeat domain 34)
- GPR148 (G protein-coupled receptor 148)
- SHD (Src homology 2 domain containing transforming protein D)
- NGF (nerve growth factor)
- HCN4 (hyperpolarization activated cyclic nucleotide gated potassium channel 4)
- WDFY2 (WD repeat and FYVE domain containing 2)
- PIM1 (Pim-1 proto-oncogene, serine/threonine kinase)
- PEX10 (peroxisomal biogenesis factor 10)
- LY96 (lymphocyte antigen 96)
- CTSS (cathepsin S)
- MON1A (MON1 vesicular trafficking associated A)
- ITGA4 (integrin subunit alpha 4)
- TAC1 (tachykinin precursor 1)
- SMTNL1 (smoothelin like 1)
- PER1 (period circadian regulator 1)
- FLAD1 (flavin adenine dinucleotide synthetase 1)
- CRP (C-reactive protein)
- COL5A1 (collagen type V alpha 1 chain)
- COL6A1 (collagen type VI alpha 1 chain)
- YIPF1 (Yip1 domain family member 1)
- LCK (LCK proto-oncogene, Src family tyrosine kinase)
- FMN1 (formin 1)
- PDIA3 (protein disulfide isomerase family A member 3)
- PDHX (pyruvate dehydrogenase complex component X)
- INS (insulin)
- UBIAD1 (UbiA prenyltransferase domain containing 1)
- PRDM16 (PR/SET domain 16)
- MRPL49 (mitochondrial ribosomal protein L49)
- MNT (MAX network transcriptional repressor)
- EDA (ectodysplasin A)
- ARHGEF12 (Rho guanine nucleotide exchange factor 12)
- B4GALNT2 (beta-1,4-N-acetyl-galactosaminyltransferase 2 (SID blood group))
- BMP2K (BMP2 inducible kinase)
- GRHL1 (grainyhead like transcription factor 1)
- HHAT (hedgehog acyltransferase)
- HNF1A (HNF1 homeobox A)
- EFNA5 (ephrin A5)
- NAGLU (N-acetyl-alpha-glucosaminidase)
- SNRPD1 (small nuclear ribonucleoprotein D1 polypeptide)
- SEPTIN9 (septin 9)
- LST1 (leukocyte specific transcript 1)
- SLC2A9 (solute carrier family 2 member 9)
- CEL (carboxyl ester lipase)
- MID2 (midline 2)
- PER2 (period circadian regulator 2)
- AGRP (agouti related neuropeptide)
- APOA4 (apolipoprotein A4)
- SETD1A (SET domain containing 1A, histone lysine methyltransferase)
- GNAS (GNAS complex locus)
- ALB (albumin)
- NPS (neuropeptide S)
- TNC (tenascin C)
- HLA-DPB1 (major histocompatibility complex, class II, DP beta 1)
- TNFRSF21 (TNF receptor superfamily member 21)
- RFXANK (regulatory factor X associated ankyrin containing protein)
- CLEC2A (C-type lectin domain family 2 member A)
- C5AR1 (complement C5a receptor 1)

Set: nerve compression syndrome
